TATDN1 (TatD DNase domain containing 1)
Homo sapiens, LncTarD

Positively regulated targets (2):
- CDH1 (cadherin 1): Non-small cell lung cancer, cell growth(+);cell metastasis(+); PMID 26943769
- EZR (ezrin): Non-small cell lung cancer, cell growth(+);cell metastasis(+); PMID 26943769

Negatively regulated targets (1):
- miR-140-3p: Breast cancer, sponge, cell proliferation(+);cell cycle(+); PMID 31298381
